Disease: Epidermolysis Bullosa Simplex Superficialis
Species: Homo sapiens
Database: DisGeNET, all sources
UMLS: C1843477
Class: Disease or Syndrome

Score 0.3 or more (1):
COL7A1

Score below 0.1, mostly text-mined (10):
GTF2H1, NECTIN1, NR1I2, SQSTM1, ATG5, ATP6AP2, ATG7, KHDRBS1, NUP62, DCTN4
